Organism: Schizosaccharomyces pombe
Source: PomBase single-locus phenotype annotations

Genes whose perturbation gives this phenotype (5):
- anp1 (mannan polymerase I complex subunit Anp1): anp1delta (deletion, microscopy) PMID:32650974
- bgs1 (primary septum and spore wall linear 1,3-beta-glucan synthase catalytic subunit Bgs1): bgs1+ (wild_type, Knockdown, microscopy) PMID:39156640
- mnn9 (mannan polymerase complex subunit Mnn9): mnn9delta (deletion, microscopy) PMID:32650974
- rga1 (Rho-type GTPase-activating protein Rga1): rga1delta (deletion, microscopy) PMID:11737264; rga1delta (deletion, microscopy) PMID:16421249
- rgf2 (RhoGEF for Rho1 Rgf2): rgf2+ (wild_type, Overexpression, microscopy) PMID:19189958

Further genes annotated to more specific terms (2):
- rho1 (Rho family GTPase Rho1)
- pck1 (protein kinase C (PKC)-like Pck1)

Phenotype: swollen elongated multiseptate vegetative cell
A cell morphology phenotype in which a vegetative cell is swollen, is elongated, and contains more than one septum. In a swollen cell, both length and diameter may be greater than normal, although the cell is only considered elongated if the length:diameter ratio is also greater than normal.
Identifier: FYPO:0007436
Synonyms: elongated swollen multiseptate vegetative cell; swollen elongated multiseptate vegetative cell during vegetative growth
Parent terms: is a elongated multiseptate vegetative cell; is a swollen vegetative cell; is a swollen elongated cell
Child terms with annotated genes: inviable swollen elongated multiseptate vegetative cell (2); viable branched, swollen, elongated, multinucleate, multiseptate vegetative cell (1)
